Organism: Homo sapiens
Source: Harmonizome dataset GO Biological Process Annotations 2015
Set type: biological process

Genes (14):
DMRTA2, PHOX2A, PITX3, WNT5A, FOXA2, FGF8, LRP6, HIF1A, NR4A2, LMX1B, VEGFA, PHOX2B, LMX1A, RAC1

Gene list: dopaminergic neuron differentiation
The process in which a neuroblast acquires the specialized structural and functional features of a dopaminergic neuron, a neuron that secretes dopamine. (Gene Ontology, GO_0071542)
Link: http://amigo.geneontology.org/amigo/term/GO:0071542
